GO term: spermatogenesis
Species: Homo sapiens
Database: Gene Ontology annotations
Description: The developmental process by which male germ line stem cells self renew or give rise to successive cell types resulting in the development of a spermatozoa.
Identifier: GO:0007283
Synonyms: generation of spermatozoa
Parent terms: is a developmental process involved in reproduction; is a male gamete generation
Child terms with annotated genes: spermatogonial cell division (2); male germ-line stem cell asymmetric division (1); spermatocyte division (1); spermatid differentiation (203); spermatid cytoplasm removal during spermiation of flagellated sperm (1)
Aspect: biological process
Evidence codes: IBA biological aspect of ancestor; IDA direct assay; IEA electronic annotation; IEP expression pattern; IGI genetic interaction; IMP mutant phenotype; ISS sequence or structural similarity; NAS non-traceable author statement; TAS traceable author statement

Genes annotated directly (193):
- ACRV1: involved in, NAS PMID:21252238
- ADAM18: involved in, TAS PMID:10395895
- ADAM28: involved in, TAS PMID:10587367
- ADAM29: involved in, TAS PMID:10512762
- ADGRG2: involved in, TAS PMID:9150425
- AZIN2: involved in, NAS PMID:11587527
- BCL2L10: involved in, TAS PMID:9878060
- BCL2L2: involved in, TAS PMID:8761287
- BPY2 (basic charge Y-linked 2): involved in, IMP PMID:12724276
- BRD2: involved in, TAS PMID:9693039
- C1orf146: involved in, NAS PMID:40374915
- CATSPER1: involved in, NAS PMID:34225353; IBA
- CATSPER2: involved in, NAS PMID:34225353
- CATSPER3: involved in, NAS PMID:34225353
- CATSPER4: involved in, NAS PMID:34225353
- CATSPERB: involved in, NAS PMID:34225353
- CATSPERD (catsper channel auxiliary subunit delta): involved in, NAS PMID:34225353; ISS
- CATSPERE: involved in, NAS PMID:34225353
- CATSPERG: involved in, NAS PMID:34225353
- CATSPERH: involved in, NAS PMID:34225353
- CATSPERQ: involved in, NAS PMID:34225353
- CATSPERZ: involved in, NAS PMID:34225353; ISS
- CCDC34: involved in, IMP PMID:34348960; IEA
- CCIN: involved in, IMP PMID:36546111; IEA
- CCNA1: involved in, TAS PMID:9843212
- CCNI: involved in, NAS PMID:9705831
- CCNY: involved in, NAS PMID:19524571
- CCNYL1: acts upstream of or within, ISS
- CDK16: involved in, NAS PMID:19524571; ISS; IEA
- CDY1 (chromodomain Y-linked 1): involved in, TAS PMID:9381176; IEA
- CDY2A: involved in, TAS PMID:9381176; IEA
- CDYL: involved in, TAS PMID:10192397; IEA
- CFAP91: involved in, IMP PMID:32161152
- CGA: involved in, NAS PMID:35002517
- CT55: involved in, IMP PMID:36481789
- CUL4A (cullin 4A): involved in, NAS PMID:29907856; IDA PMID:34065512
- CUL4B: involved in, NAS PMID:29907856
- CYLC1: involved in, IMP PMID:38013430; IMP PMID:38573307; NAS PMID:8354692
- CYLC2: involved in, IMP PMID:38013430
- DCAF17: involved in, NAS PMID:29907856
- DDB1: involved in, NAS PMID:29907856
- DEDD: involved in, TAS PMID:9832420; IEA
- DEFB118: involved in, NAS PMID:11564719
- DMC1: involved in, TAS PMID:8590282; IEA
- DUSP13B: involved in, TAS PMID:10585869
- DZIP1: involved in, IMP PMID:32051257
- EFCAB9: involved in, NAS PMID:34225353; ISS; IEA
- EIF5A2: involved in, NAS PMID:11161802
- ELL3 (elongation factor for RNA polymerase II 3): involved in, NAS PMID:10882741
- FAM50A: involved in, NAS PMID:10534398
- FOXJ1: involved in, NAS PMID:9073514
- FSHB: involved in, NAS PMID:35002517
- FSHR: involved in, NAS PMID:35002517; TAS PMID:9020851
- H1-1: involved in, TAS PMID:7989039
- H1-6 (H1.6 linker histone, cluster member): involved in, TAS PMID:1889752; IBA
- H1-9P: involved in, IDA PMID:12920187
- HERC4: involved in, IEA; ISS PMID:17967448
- HOXA10: involved in, TAS PMID:7700356
- HSF2BP: involved in, TAS PMID:9651507; ISS; IEA
- ING2: involved in, IEA; ISS PMID:21124965
- INSL3 (insulin like 3): involved in, TAS PMID:8253799
- JAG2 (jagged canonical Notch ligand 2): involved in, IEP PMID:11700865; IEA
- KIT: involved in, TAS PMID:16129412; ISS; IEA
- M1AP: involved in, IMP PMID:32673564; NAS PMID:40374915; IEA; ISS; 2 more
- MAK: involved in, NAS PMID:2183027
- MEA1: involved in, TAS PMID:2813404; IEA
- MORC1: involved in, TAS PMID:10369865; IEA
- MOV10L1: involved in, IEP PMID:11279525; ISS; IEA
- MYCBP: involved in, IEP PMID:12151104
- MYCBPAP: involved in, IEP PMID:12151104; ISS
- NDRG3: involved in, NAS PMID:11406283
- NLRP14: involved in, IMP PMID:16931801
- NME5: involved in, TAS PMID:9742940
- NPAP1: involved in, NAS PMID:10783265
- OAZ3: involved in, TAS PMID:10781085
- OR7C1: involved in, TAS PMID:9268701
- PCDH11Y: involved in, IMP PMID:28241900
- PMFBP1: involved in, IMP PMID:30032984; IBA; IEA
- PNLDC1: involved in, IMP PMID:34347949
- PRKACG: involved in, TAS PMID:9598317
- PRKAG1: involved in, TAS PMID:9598317
- PRM1: involved in, TAS PMID:2081589; IEA
- PRM2 (protamine 2): involved in, TAS PMID:2081589; ISS; IEA
- PROK2: involved in, IMP PMID:10580115
- PSMA1: involved in, NAS PMID:23706739
- PSMA2: involved in, NAS PMID:23706739
- PSMA3 (proteasome 20S subunit alpha 3): involved in, NAS PMID:23706739
- PSMA4: involved in, NAS PMID:23706739
- PSMA5: involved in, NAS PMID:23706739
- PSMA6: involved in, NAS PMID:23706739
- PSMA8: involved in, NAS PMID:23706739
- PSMB1: involved in, NAS PMID:23706739
- PSMB2: involved in, NAS PMID:23706739
- PSMB3: involved in, NAS PMID:23706739
- PSMB4: involved in, NAS PMID:23706739
- PSMB5: involved in, NAS PMID:23706739
- PSMB6: involved in, NAS PMID:23706739
- PSMB7: involved in, NAS PMID:23706739
- PTTG1: involved in, TAS PMID:9915854
- RACGAP1: involved in, IEP PMID:12590651
- RBMY1B: involved in, TAS PMID:9598316
- RBX1: involved in, NAS PMID:29907856; IDA PMID:34065512
- REC8: involved in, TAS PMID:10207075
- ROPN1B: involved in, NAS PMID:11278869
- RPL10A: involved in, NAS PMID:36517592
- RPL10L (ribosomal protein L10 like): involved in, IEP PMID:12490704; IMP PMID:32111475; NAS PMID:36517592; IBA
- RPL11: involved in, NAS PMID:36517592
- RPL12: involved in, NAS PMID:36517592
- RPL13: involved in, NAS PMID:36517592
- RPL13A: involved in, NAS PMID:36517592
- RPL14: involved in, NAS PMID:36517592
- RPL15: involved in, NAS PMID:36517592
- RPL17: involved in, NAS PMID:36517592
- RPL18: involved in, NAS PMID:36517592
- RPL18A: involved in, NAS PMID:36517592
- RPL19: involved in, NAS PMID:36517592
- RPL21: involved in, NAS PMID:36517592
- RPL23: involved in, NAS PMID:36517592
- RPL23A: involved in, NAS PMID:36517592
- RPL24: involved in, NAS PMID:36517592
- RPL27: involved in, NAS PMID:36517592
- RPL27A: involved in, NAS PMID:36517592
- RPL28: involved in, NAS PMID:36517592
- RPL29: involved in, NAS PMID:36517592
- RPL3: involved in, NAS PMID:36517592
- RPL30: involved in, NAS PMID:36517592
- RPL31: involved in, NAS PMID:36517592
- RPL32: involved in, NAS PMID:36517592
- RPL34: involved in, NAS PMID:36517592
- RPL35: involved in, NAS PMID:36517592
- RPL35A: involved in, NAS PMID:36517592
- RPL36: involved in, NAS PMID:36517592
- RPL37: involved in, NAS PMID:36517592
- RPL37A: involved in, NAS PMID:36517592
- RPL38: involved in, NAS PMID:36517592
- RPL39L: involved in, IEP PMID:12490704; NAS PMID:36517592; ISS; IBA
- RPL4: involved in, NAS PMID:36517592
- RPL41: involved in, NAS PMID:36517592
- RPL5: involved in, NAS PMID:36517592
- RPL6: involved in, NAS PMID:36517592
- RPL7: involved in, NAS PMID:36517592
- RPL7A: involved in, NAS PMID:36517592
- RPL8: involved in, NAS PMID:36517592
- RPL9: involved in, NAS PMID:36517592
- RPLP0: involved in, NAS PMID:36517592
- RPLP1: involved in, NAS PMID:36517592
- RPLP2 (ribosomal protein lateral stalk subunit P2): involved in, NAS PMID:36517592
- RUVBL1: involved in, TAS PMID:9588198
- SHOC1: involved in, NAS PMID:40374915
- SNRPA1: involved in, IGI with UniProtKB:Q9V4Q8 PMID:27035939
- SOHLH1: involved in, IEA; ISS
- SOHLH2: involved in, IEA; ISS
- SPA17: involved in, TAS PMID:8688458
- SPAG11B: involved in, TAS PMID:8167223
- SPAG4: involved in, TAS PMID:9691178; IEA
- SPANXA1: involved in, TAS PMID:10906052
- SPATA16: involved in, IEA; IBA
- SPATA2: involved in, NAS PMID:10222154
- SPATA25: involved in, IEP PMID:19240080; IBA; IEA
- SPATA32: involved in, IEA; IBA
- SPATA6 (spermatogenesis associated 6): involved in, IEA; ISS; IBA
- SPEF2: acts upstream of or within, ISS
- SPMAP2: involved in, TAS PMID:10747865; IBA
- SPO11: involved in, TAS PMID:10534401; IEA
- SSX1 (SSX family member 1): involved in, IMP PMID:36796361
- STK33: involved in, IMP PMID:37146716; IEA
- SUN5: involved in, IEP PMID:12621555; IEA
- SYCE3: involved in, IEA; ISS
- SYCP1: involved in, TAS PMID:1464329
- TCFL5: involved in, IEP PMID:9763657; IEA
- TDRD9: involved in, IMP PMID:28536242; ISS; IEA
- TDRP: acts upstream of or within, IDA PMID:20170638 | involved in, IEA; IBA
- TESK1: involved in, TAS PMID:8537404; IEA
- TESK2: involved in, TAS PMID:10512679; ISS; IEA
- TESMIN (testis expressed metallothionein like protein): involved in, NAS PMID:10191092; ISS; IEA
- TEX11: involved in, NAS PMID:40374915
- TNP2: involved in, IEA; IBA
- TRIM27: involved in, TAS PMID:3380101
- TSGA10: involved in, TAS PMID:11179690
- TSKS: involved in, IBA; IEA
- TXNDC2 (thioredoxin domain containing 2): involved in, NAS PMID:11399755
- TXNDC8: involved in, IEP PMID:15181017; IEP PMID:23734172; IBA
- TXNRD3: involved in, NAS PMID:35753352
- UBA52: involved in, NAS PMID:36517592
- UBE2B: involved in, TAS PMID:18497339
- USP26: involved in, IMP PMID:34202084
- USP9Y: involved in, TAS PMID:9384609
- VCX: involved in, TAS PMID:10607842
- WDR33: involved in, NAS PMID:11162572
- WFDC2: involved in, TAS PMID:1686187
- XRN2: involved in, IEP PMID:10409438; IEA
- YBX2: involved in, TAS PMID:10100484
- ZNF35: involved in, ISS; ISS PMID:20186958

Genes annotated directly: involved in, ISS (36):
ACE ARRDC5 AXDND1 BMAL1 BRME1 CATSPERT CBY3 CCDC136 CIBAR1 CYP26B1 DDX4 DLEC1 DNMT3L GGT1 GPX4 GPX5 KLC3 LARP7 MEIOSIN METTL3 MOV10 MYBL1 NANOS2 NANOS3 NR5A2
ROS1 SOD1 SOX8 SOX9 SPOCD1 TDRD12 TLE6 TYRO3 UBR2 VDAC3 ZCWPW1

Genes annotated directly: involved in, IEA (51):
- ADCY10 (adenylate cyclase 10)
- ADGB (androglobin)
- ATP2B4 (ATPase plasma membrane Ca2+ transporting 4)
- BCKDK (branched chain keto acid dehydrogenase kinase)
- BIRC3 (baculoviral IAP repeat containing 3)
- BRDT (bromodomain testis associated)
- CABS1 (calcium binding protein, spermatid associated 1)
- CALR (calreticulin)
- CCNB1 (cyclin B1)
- CETN2 (centrin 2)
- CRTAP (cartilage associated protein)
- CSNK2A2 (casein kinase 2 alpha 2)
- CTSH (cathepsin H)
- DDX6 (DEAD-box helicase 6)
- DND1 (DND microRNA-mediated repression inhibitor 1)
- E2F1 (E2F transcription factor 1)
- FBXO47 (F-box protein 47)
- FOXA3 (forkhead box A3)
- GHSR (growth hormone secretagogue receptor)
- HERPUD2 (HERPUD family member 2)
- HSF5 (heat shock transcription factor 5)
- IGF2R (insulin like growth factor 2 receptor)
- INHBB (inhibin subunit beta B)
- KATNAL1 (katanin catalytic subunit A1 like 1)
- KHDRBS1 (KH RNA binding domain containing, signal transduction associated 1)
- KIFC1 (kinesin family member C1)
- KRT9 (keratin 9)
- LRRK2 (leucine rich repeat kinase 2)
- MEIOC (meiosis specific with coiled-coil domain)
- MNS1 (meiosis specific nuclear structural 1)
- MSH6 (mutS homolog 6)
- NOTCH1 (notch receptor 1)
- NPR2 (natriuretic peptide receptor 2)
- NTRK1 (neurotrophic receptor tyrosine kinase 1)
- PGAM2 (phosphoglycerate mutase 2)
- PIAS1 (protein inhibitor of activated STAT 1)
- PLN (phospholamban)
- POU4F2 (POU class 4 homeobox 2)
- RB1 (RB transcriptional corepressor 1)
- RGS2 (regulator of G protein signaling 2)
- SKIL (SKI like proto-oncogene)
- SLC19A2 (solute carrier family 19 member 2)
- SLC4A2 (solute carrier family 4 member 2)
- SPATA6L (spermatogenesis associated 6 like)
- SPPL2C (signal peptide peptidase like 2C)
- SSTR1 (somatostatin receptor 1)
- TNP1 (transition protein 1)
- TP63 (tumor protein p63)
- TUBA8 (tubulin alpha 8)
- YY1 (YY1 transcription factor)
- ZNF628 (zinc finger protein 628)

Genes annotated directly: involved in, ISS; IBA (10):
MAEL LRGUK TEX19 MEI4 PAFAH1B2 PIWIL4 TDRD6 STRA8 ZGLP1 SPMIP7

Genes annotated directly: involved in, IBA (15):
- CCDC28A (coiled-coil domain containing 28A)
- TTLL8 (tubulin tyrosine ligase like 8)
- CNBD2 (cyclic nucleotide binding domain containing 2)
- NICOL1 (NELL2 interacting cell ontogeny regulator 1)
- DAZAP1 (DAZ associated protein 1)
- SLC71A1 (solute carrier family 71 member 1)
- AR (androgen receptor)
- PAFAH1B3 (platelet activating factor acetylhydrolase 1b catalytic subunit 3)
- NR0B1 (nuclear receptor subfamily 0 group B member 1)
- PRSS21 (serine protease 21)
- PIWIL3 (piwi like RNA-mediated gene silencing 3)
- IFTAP (intraflagellar transport associated protein)
- SPATC1L (spermatogenesis and centriole associated 1 like)
- TTLL3 (tubulin tyrosine ligase like 3)
- SASS6 (SAS-6 centriolar assembly protein)

Genes annotated directly: involved in, ISS; IBA; IEA (10):
C14orf39 SHCBP1L PIWIL1 TDRKH PIWIL2 FKBP6 TDRD7 BTBD18 IFT25 TDRD1

Genes annotated directly: involved in, ISS; IEA (49):
- AKAP4 (A-kinase anchoring protein 4)
- ALKBH5 (alkB homolog 5, RNA demethylase)
- ASZ1 (ankyrin repeat, SAM and basic leucine zipper domain containing 1)
- BAG6 (BAG cochaperone 6)
- C3orf62 (chromosome 3 open reading frame 62)
- CCER1 (coiled-coil glutamate rich protein 1)
- CFAP54 (cilia and flagella associated protein 54)
- CFAP65 (cilia and flagella associated protein 65)
- CLOCK (clock circadian regulator)
- DHX36 (DEAH-box helicase 36)
- DRC7 (dynein regulatory complex subunit 7)
- FOXJ2 (forkhead box J2)
- FOXJ3 (forkhead box J3)
- GJA1 (gap junction protein alpha 1)
- GK2 (glycerol kinase 2)
- HOATZ (HOATZ cilia and flagella associated protein)
- HORMAD1 (HORMA domain containing 1)
- HSPA2 (heat shock protein family A (Hsp70) member 2)
- IFT20 (intraflagellar transport 20)
- IFT27 (intraflagellar transport 27)
- IFT81 (intraflagellar transport 81)
- IHO1 (interactor of HORMAD1 1)
- KDM2B (lysine demethylase 2B)
- LGR4 (leucine rich repeat containing G protein-coupled receptor 4)
- LRRC46 (leucine rich repeat containing 46)
- LRRC8A (leucine rich repeat containing 8 VRAC subunit A)
- METTL14 (methyltransferase 14, N6-adenosine-methyltransferase non-catalytic subunit)
- PFN4 (profilin family member 4)
- PUM1 (pumilio RNA binding family member 1)
- RBM46 (RNA binding motif protein 46)
- REC114 (REC114 meiotic recombination protein)
- RSBN1 (round spermatid basic protein 1)
- SERPINA5 (serpin family A member 5)
- SHISA6 (shisa family member 6)
- SLC25A31 (solute carrier family 25 member 31)
- SPAG17 (sperm associated antigen 17)
- SPATA46 (spermatogenesis associated 46)
- SSMEM1 (serine rich single-pass membrane protein 1)
- TBC1D21 (TBC1 domain family member 21)
- TMEM119 (transmembrane protein 119)
- TMEM203 (transmembrane protein 203)
- TMEM232 (transmembrane protein 232)
- TMPRSS12 (transmembrane serine protease 12)
- TRIP13 (thyroid hormone receptor interactor 13)
- TSSK3 (testis specific serine kinase 3)
- ZC3H14 (zinc finger CCCH-type containing 14)
- ZDHHC5 (zDHHC palmitoyltransferase 5)
- ZNF296 (zinc finger protein 296)
- ZSCAN21 (zinc finger and SCAN domain containing 21)

Complexes and other annotated entities (9):
- CatSpermasome complex: involved in, NAS PMID:34225353
- M1AP-SHOC1-SPO16-TEX11, male-linked meiotic recombination facilitating complex: involved in, NAS PMID:40374915
- 60S cytosolic large ribosomal subunit, testis-specific variant: involved in, NAS PMID:36517592
- 20S spermatoproteasome complex: involved in, NAS PMID:23706739
- CRL4-DCAF17 E3 ubiquitin ligase complex, CUL4B variant: involved in, NAS PMID:29907856
- Cyclin Y-CDK16 complex: involved in, NAS PMID:19524571
- CRL4-DCAF17 E3 ubiquitin ligase complex, CUL4A variant: involved in, NAS PMID:29907856
- Spermatid-associated thioredoxin reductase 3 complex: involved in, NAS PMID:35753352
- Follicle Stimulating Hormone, type 1 receptor complex: involved in, NAS PMID:35002517

Further genes annotated to more specific terms (147):
- RSPH6A (radial spoke head 6 homolog A)
- SPEM1 (spermatid maturation 1)
- CFTR (CF transmembrane conductance regulator)
- ELSPBP1 (epididymal sperm binding protein 1)
- FNDC8 (fibronectin type III domain containing 8)
- DEFB1 (defensin beta 1)
- NPHP1 (nephrocystin 1)
- FAM9B (family with sequence similarity 9 member B)
- CCDC38 (coiled-coil domain containing 38)
- SMARCA2 (SWI/SNF related BAF chromatin remodeling complex subunit ATPase 2)
- FNDC3A (fibronectin type III domain containing 3A)
- BBS2 (Bardet-Biedl syndrome 2)
- PDCL2 (phosducin like 2)
- CEP128 (centrosomal protein 128)
- ADAD2 (adenosine deaminase domain containing 2)
- NSUN7 (NOP2/Sun RNA methyltransferase family member 7)
- CCDC159 (coiled-coil domain containing 159)
- CFAP97D1 (CFAP97 domain containing 1)
- ROPN1 (rhophilin associated tail protein 1)
- GARIN1B (golgi associated RAB2 interactor 1B)
- TSSK2 (testis specific serine kinase 2)
- CCR6 (C-C motif chemokine receptor 6)
- VPS13B (vacuolar protein sorting 13 homolog B)
- SPANXB1 (SPANX family member B1)
- CABYR (calcium binding tyrosine phosphorylation regulated)
- SPEM3 (SPEM family member 3)
- CFAP20 (cilia and flagella associated protein 20)
- RIMBP3 (RIMS binding protein 3)
- SEC23IP (SEC23 interacting protein)
- TPGS1 (tubulin polyglutamylase complex subunit 1)
- H2BC1 (H2B clustered histone 1)
- FAM170A (family with sequence similarity 170 member A)
- PYGO1 (pygopus family PHD finger 1)
- VPS54 (VPS54 subunit of GARP complex)
- JAM2 (junctional adhesion molecule 2)
- SBF1 (SET binding factor 1)
- PTCH1 (patched 1)
- DYNLL1 (dynein light chain LC8-type 1)
- FXR1 (FMR1 autosomal homolog 1)
- CFAP47 (cilia and flagella associated protein 47)
- TTLL5 (tubulin tyrosine ligase like 5)
- CFAP43 (cilia and flagella associated protein 43)
- ZPBP (zona pellucida binding protein)
- TTLL1 (TTL family tubulin polyglutamylase complex subunit L1)
- H3-4 (H3.4 histone, cluster member)
- YIF1B (Yip1 interacting factor homolog B, membrane trafficking protein)
- SLC26A3 (solute carrier family 26 member 3)
- DNALI1 (dynein axonemal light intermediate chain 1)
- DHH (desert hedgehog signaling molecule)
- TOPAZ1 (testis and ovary specific TOPAZ 1)
- KNL1 (kinetochore scaffold 1)
- CFAP69 (cilia and flagella associated protein 69)
- PAFAH1B1 (platelet activating factor acetylhydrolase 1b regulatory subunit 1)
- CFAP61 (cilia and flagella associated protein 61)
- ACTL9 (actin like 9)
- NECTIN2 (nectin cell adhesion molecule 2)
- CHN2 (chimerin 2)
- TSSK4 (testis specific serine kinase 4)
- PLD6 (phospholipase D family member 6)
- ACRBP (acrosin binding protein)
- DDX25 (DEAD-box helicase 25)
- MKKS (MKKS centrosomal shuttling protein)
- CFAP44 (cilia and flagella associated protein 44)
- TDRD5 (tudor domain containing 5)
- CFAP157 (cilia and flagella associated protein 157)
- RHBDD1 (rhomboid domain containing 1)
- DNAH7 (dynein axonemal heavy chain 7)
- ABHD2 (abhydrolase domain containing 2, acylglycerol lipase)
- SPACA1 (sperm acrosome associated 1)
- CEP57 (centrosomal protein 57)
- SEPTIN14 (septin 14)
- CFAP53 (cilia and flagella associated protein 53)
- H1-7 (H1.7 linker histone)
- CFAP206 (cilia and flagella associated protein 206)
- CIB1 (calcium and integrin binding 1)
- DNAH3 (dynein axonemal heavy chain 3)
- PRKACA (protein kinase cAMP-activated catalytic subunit alpha)
- CCDC62 (coiled-coil domain containing 62)
- BSPH1 (binder of sperm protein homolog 1)
- SEPTIN12 (septin 12)
- GARIN1A (golgi associated RAB2 interactor 1A)
- GLI1 (GLI family zinc finger 1)
- AGFG1 (ArfGAP with FG repeats 1)
- DNAH12 (dynein axonemal heavy chain 12)
- MEIG1 (meiosis/spermiogenesis associated 1)
- YTHDC2 (YTH N6-methyladenosine RNA binding protein C2)
- CCDC181 (coiled-coil domain containing 181)
- BBOF1 (basal body orientation factor 1)
- SOX30 (SRY-box transcription factor 30)
- ZMYND15 (zinc finger MYND-type containing 15)
- SEMG1 (semenogelin 1)
- IQCF1 (IQ motif containing F1)
- DNHD1 (dynein heavy chain domain 1)
- CCDC178 (coiled-coil domain containing 178)
- SLC9A8 (solute carrier family 9 member A8)
- GALNTL5 (polypeptide N-acetylgalactosaminyltransferase like 5)
- SPINK2 (serine peptidase inhibitor Kazal type 2)
- ARMC12 (armadillo repeat containing 12)
- RSPH1 (radial spoke head component 1)
- SUFU (SUFU negative regulator of hedgehog signaling)
- CFAP58 (cilia and flagella associated protein 58)
- ZMYND12 (zinc finger MYND-type containing 12)
- RIMBP3B (RIMS binding protein 3B)
- ARMC3 (armadillo repeat containing 3)
- SEMG2 (semenogelin 2)
- TTC12 (tetratricopeptide repeat domain 12)
- TTC21A (tetratricopeptide repeat domain 21A)
- TSSK1B (testis specific serine kinase 1B)
- OSBP2 (oxysterol binding protein 2)
- CHD5 (chromodomain helicase DNA binding protein 5)
- ARMC2 (armadillo repeat containing 2)
- SYCP3 (synaptonemal complex protein 3)
- EIF4G3 (eukaryotic translation initiation factor 4 gamma 3)
- RIMBP3C (RIMS binding protein 3C)
- SPACDR (sperm acrosome developmental regulator)
- EPC1 (enhancer of polycomb 1)
- IQCN (IQ motif containing N)
- ROPN1L (rhophilin associated tail protein 1 like)
- CCDC146 (coiled-coil domain containing 146)
- CCDC63 (coiled-coil domain containing 63)
- KAT5 (lysine acetyltransferase 5)
- TSSK6 (testis specific serine kinase 6)
- SLC26A6 (solute carrier family 26 member 6)
- RFX2 (regulatory factor X2)
- CCDC42 (coiled-coil domain containing 42)
- FAM9C (family with sequence similarity 9 member C)
- YTHDF2 (YTH N6-methyladenosine RNA binding protein F2)
- AGFG2 (ArfGAP with FG repeats 2)
- BBS4 (Bardet-Biedl syndrome 4)
- SRPK1 (SRSF protein kinase 1)
- DPY19L2 (dpy-19 like 2)
- PCSK4 (proprotein convertase subtilisin/kexin type 4)
- FAM9A (family with sequence similarity 9 member A)
- RNF8 (ring finger protein 8)
- DNAH1 (dynein axonemal heavy chain 1)
- IZUMO3 (IZUMO family member 3)
- DRC9 (dynein regulatory complex subunit 9)
- DPY19L2P2 (DPY19L2 pseudogene 2)
- MAST2 (microtubule associated serine/threonine kinase 2)
- SELENOF (selenoprotein F)
- PSME4 (proteasome activator subunit 4)
- FSIP2 (fibrous sheath interacting protein 2)
- TUBG1 (tubulin gamma 1)
- CEP131 (centrosomal protein 131)
- ACTL7A (actin like 7A)
- SEPTIN4 (septin 4)
- ZPBP2 (zona pellucida binding protein 2)
